Epithelial cells, Liver
Mus musculus, singleCellBase

Subtypes: Biliary epithelial cells; Epithelial mesenchymal transition; Hepatocyte epithelial cells
Papers: Long-Term Correction of Diabetes in Mouse by In Vivo Reprogramming of Pancreatic Ducts | Single-Cell Transcriptomes Reveal Characteristic Features of Mouse Hepatocytes with Liver Cholestatic Injury | Inflammatory Cytokine TNFalpha Promotes the Expansion of Primary Hepatocytes in 3D Culture
Tissue: Liver

Markers, PMID 29550076 (1):
Spp1

Markers, PMID 31514486 (3):
Cdh1, Gja1, Nes

Markers, PMID 30500539 (3):
Krt18 Krt8 Tjp1
